Organism: Homo sapiens
Source: Enrichr library Virus-Host PPI P-HIPSTer 2020
Set type: human proteins that interact, or are predicted to interact, with a virus or viral protein
Resource: http://phipster.org/

Genes (43):
AP2A1, APP, ARHGEF4, ATM, B2M, BAG3, BRCA1, CD8A, CSNK2A1, ELAVL1, EP300, EZR, FLNA, FN1, GAPDH, GRB2, IGSF8, ITGA4, KIR3DS1, LILRB1, LILRB2, MSN, NPM1, PFAS, RAD23B,
SFN, SQSTM1, SRC, STAT1, STAT3, SUMO2, TARS1, TERF1, TERF2, UBC, UBD, VCAM1, YWHAB, YWHAE, YWHAG, YWHAH, YWHAQ, YWHAZ

Gene set: Norovirus Hu/GII.4/NIHIC1.13/2012/USA capsid protein VP1 (gene: VP1)
